Organism: Macaca mulatta
Source: Gene Ontology annotations
Aspect: biological process
Evidence codes: IBA biological aspect of ancestor; IEA electronic annotation

Genes annotated directly: involved in, IEA (19):
ARF1, ARF3, ARF4, ARF5, ARFGAP2, ARFGAP3, COG3, COG7, HTT, KDELR1, KDELR2, KDELR3, LMAN2, PITPNB, PLPP3, PSMD14, RAB6A, TMF1, UVRAG

Genes annotated directly: involved in, IEA; IBA (8):
ARCN1, BICD2, COPZ1, COPZ2, GBF1, NBAS, RINT1, SEC22B

Genes annotated directly: involved in, IBA; IEA (7):
A0A5F7ZKL9, BNIP1, COPB2, COPE, ERGIC2, RER1, TMEM115

Genes annotated directly: involved in, IBA (12):
- LOC114675575
- ATP9A (ATPase phospholipid transporting 9A (putative))
- STX18 (syntaxin 18)
- COPA (COPI coat complex subunit alpha)
- SCFD1 (sec1 family domain containing 1)
- ATP9B (ATPase phospholipid transporting 9B (putative))
- RAB6B (RAB6B, member RAS oncogene family)
- ERGIC1 (endoplasmic reticulum-golgi intermediate compartment 1)
- COPG2 (COPI coat complex subunit gamma 2)
- RAB41 (RAB41, member RAS oncogene family)
- COPG1 (COPI coat complex subunit gamma 1)
- USE1 (unconventional SNARE in the ER 1)

GO term: retrograde vesicle-mediated transport, Golgi to endoplasmic reticulum
The directed movement of substances from the Golgi back to the endoplasmic reticulum, mediated by vesicles bearing specific protein coats such as COPI or COG.
Identifier: GO:0006890
Synonyms: cis-Golgi to rough endoplasmic reticulum transport; cis-Golgi to rough endoplasmic reticulum vesicle-mediated transport; cis-Golgi to rough ER transport; cis-Golgi to rough ER vesicle-mediated transport; retrograde (Golgi to ER) transport; retrograde transport, Golgi to endoplasmic reticulum
Parent terms: is a Golgi vesicle transport
